Set: endonuclease activity (GO:0004519)
Species: Danio rerio
Database: FishEnrichr library GO Molecular Function 2018
Set type: genes annotated to a Gene Ontology molecular function

Genes (24):
- cpsf3 (cleavage and polyadenylation specific factor 3)
- rag1 (recombination activating 1)
- rcl1 (RNA terminal phosphate cyclase-like 1)
- dmc1 (DNA meiotic recombinase 1)
- ercc5 (ERCC excision repair 5, endonuclease)
- dis3l (DIS3 like exosome 3'-5' exoribonuclease)
- lactb2 (lactamase, beta 2)
- mre11a (MRE11 homolog A, double strand break repair nuclease)
- nob1 (NIN1 (RPN12) binding protein 1 homolog)
- piwil1 (piwi-like RNA-mediated gene silencing 1)
- zranb3 (zinc finger, RAN-binding domain containing 3)
- endouc (endonuclease, polyU-specific C)
- rnaseka (ribonuclease, RNase K a)
- si:dkey-222f8
- dis3 (DIS3 exosome endoribonuclease and 3'-5' exoribonuclease)
- endou (endonuclease, poly(U) specific)
- tsnax (translin-associated factor X)
- rnaset2l (ribonuclease T2, like)
- rnasekb (ribonuclease, RNase K b)
- rnaset2 (ribonuclease T2)
- rad51 (RAD51 recombinase)
- piwil2 (piwi-like RNA-mediated gene silencing 2)
- tsn (translin)
- endou2 (endonuclease, polyU-specific 2)
